# nrn1

Organism: Homo sapiens
Source: Harmonizome dataset GeneRIF Biological Term Annotations
Set type: biological term
Association: gene-biological term associations from literature-supported statements describing functions of genes
Measurement: association by literature curation

neuritin 1. This gene encodes a member of the neuritin family, and is expressed in postmitotic-differentiating neurons of the developmental nervous system and neuronal structures associated with plasticity in the adult. The expression of this gene can be induced by neural activity and neurotrophins. The encoded protein contains a consensus cleavage signal found in glycosylphoshatidylinositol (GPI)-anchored proteins. The encoded protein promotes neurite outgrowth and arborization, suggesting its role in promoting neuritogenesis. Overexpression of the encoded protein may be associated with astrocytoma progression. Alternative splicing results in multiple transcript variants. [provided by RefSeq, Jul 2013] (NCBI Entrez Gene Database, 51299)

Genes (3):
IGFBP3, NRN1, TXNIP
